# resistance to chemicals: increased (furfural)

Organism: Saccharomyces cerevisiae S288C
Source: Saccharomyces Genome Database phenotype annotations

Genes whose perturbation gives this phenotype (6):
- YDR541C (carbonyl reductase (NADPH-dependent)): overexpression, classical genetics PMID:25656103
- YPR015C (uncharacterized protein): overexpression, classical genetics, shorter lag phase after treatment, recovering more rapidly (12 hrs vs 24 hrs in wt) PMID:37314359
- YGL039W (carbonyl reductase (NADPH-dependent)): overexpression, classical genetics PMID:25656103
- ADR1 (DNA-binding transcription factor ADR1): unspecified, classical genetics, increased resistance to furfural relative to wt; lag phase is shortened by 20 hours PMID:38239732
- ZNF1 (DNA-binding domain containing protein): overexpression, classical genetics, increased growth relative to wt in liquid media containing 10 mM furfural, and increased survival ba PMID:38708451
- SSK2 (mitogen-activated protein kinase kinase kinase SSK2): null, classical genetics PMID:22639140

Parent terms: is a resistance to chemicals: increased
